# mesodermal cell migration (GO:0008078)

Organism: Caenorhabditis elegans
Source: WormEnrichr library GO Biological Process 2018
Set type: genes annotated to a Gene Ontology biological process

Genes (10):
unc-53 unc-5 mig-2 dre-1 unc-6 unc-39 vab-8 unc-73 ina-1 mig-10
